Gene list: SI
Species: Homo sapiens
Database: Harmonizome dataset Pathway Commons Protein-Protein Interactions
Description: sucrase-isomaltase (alpha-glucosidase). This gene encodes a sucrase-isomaltase enzyme that is expressed in the intestinal brush border. The encoded protein is synthesized as a precursor protein that is cleaved by pancreatic proteases into two enzymatic subunits sucrase and isomaltase. These two subunits heterodimerize to form the sucrose-isomaltase complex. This complex is essential for the digestion of dietary carbohydrates including starch, sucrose and isomaltose. Mutations in this gene are the cause of congenital sucrase-isomaltase deficiency.[provided by RefSeq, Apr 2010] (NCBI Entrez Gene Database, 6476)
Link: http://www.ncbi.nlm.nih.gov/gene/6476
Set type: interacting protein
Association: protein-protein associations from low-throughput or high-throughput protein-protein interaction data
Measurement: association by data aggregation

Genes (3):
GCG GHRL PRKACA
